GO term: formylglycine-generating oxidase activity
Species: Rattus norvegicus
Database: Gene Ontology annotations
Description: Catalysis of the reaction: A [sulfatase]-L-cysteine + O2 + 2 a thiol = a [sulfatase]-3-oxo-L-alanine + hydrogen sulfide + a disulfide + H2O.
Identifier: GO:0120147
Parent terms: is a oxidoreductase activity, acting on a sulfur group of donors, oxygen as acceptor
Aspect: molecular function
Evidence codes: IBA biological aspect of ancestor; IEA electronic annotation; ISO sequence orthology

Genes annotated directly (1):
- Sumf1 (sulfatase modifying factor 1): enables, IEA; IBA; ISO
